ZBED1 (zinc finger BED-type containing 1)
Homo sapiens, ChEA3 tissue library, colon

Content: genes co-expressed with the factor in samples of this tissue

Co-expressed genes (300):
C6orf47 OS9 PINK1 ABHD16A ERMAP KDM4A MAZ NCK2 VPS51 PDXDC1 PTPN9 CAPN3 INCA1 SULT1A4 TBC1D14 KRTAP5-2 STRIP1 MGAT2 C1QTNF3-AMACR R3HDM2 RP11-903H12.5 SEC16B RP11-419C5.2 RP11-248C1.3 AF011889.5
NUMA1 MT1CP RIOX1 NAA60 CALR4P RP13-33H18.1 ENPP7P4 RP11-402G3.3 RP11-343C2.9 NKX2-2 RP11-50E11.2 ALX3 WASHC2A CYP4F29P RP11-553K23.2 RP11-106M3.2 WASHC2C RP4-777O23.3 SPDYE18 RPS21P4 CYP4F24P GJA9 RP11-574K11.31 ABCB1 RPL13P6
AC130709.1 RP11-141C7.2 NBPF1 SCAMP1 RP11-113C12.4 RP11-496H1.1 OVCA2 NUP210P3 ZSWIM8 BMS1P7 ZNF137P RP3-465N24.5 CTD-2547E10.6 CEACAM20 RP11-206L10.8 ENPP7P7 RP11-481L19.2 RP11-231C14.6 FAM25G KIF28P ANTXRLP1 BMS1P3 HMGN2P47 ZFP92 RP11-15B24.3
GPR79P OR8T1P RP4-614O4.11 CTXN2 PTCHD3P1 AC007283.4 RP11-303G3.6 RP11-481L19.3 MRPL35P3 RP11-885B4.2 ENPP7P3 RP11-119D9.4 OR2A1 RP11-403I13.4 GIMD1 OR5BK1P MOXD2P AC090958.5 AC007228.8 SPTLC1P1 ENPP7P2 TRGV1 RP11-157L3.6 PPP1R2P1 CH17-478G19.2
RP11-382B18.5 ENPP7P1 IFITM4P RP11-214K3.25 HMGN2P35 DEFB131A GLUD1P6 CTC-295J13.3 SMURF2P1 DEFB109D DEFB109B CLDN34 RP11-204M4.2 PCBP2 RP1-172N19.1 RP11-84A14.6 RP3-511B24.5 CTD-2207L17.1 AC131097.4 PGBD4P3 AC000095.12 HMGN2P38 PDPR AC144568.4 AC005779.2
RPSAP41 CTD-2313N18.7 RP11-262H14.11 RP11-141C7.5 GRIFIN SPINK7 MGAM2 PFN1P3 PPP2R2D RP11-433C9.3 ZNF337 SERTM2 CA3 R3HDML RP11-702H23.2 TTC36 RBMY2EP RP11-369J21.13 RP11-403I13.9 RFPL1 CSPG4P13 AP005242.1 RP11-12A20.11 FAM25BP CR848007.2
RP13-210D15.9 ACOT6 ZNF839P1 AC114737.3 C5orf67 AC025263.3 VPS11 RP13-210D15.4 RP11-403P17.5 CPLX3 HEXA PARP4P3 SULT1A3 KRT73 DEFB109A RP11-1221G12.2 DASS-23B5.1 AC009120.3 AC004381.8 OR5AH1P SLC6A21P XX-FW81066F1.2 PDZK1P1 CYP4F35P NBPF5P
SLX1A OR52H2P PTP4A1P6 CYP4A26P AC016582.2 RP11-266K4.1 BEND7 CDX1 GABARAPL3 AP002884.2 HCG22 ETDB AC093724.2 SMIM2 HSFY2 GOLGA8M PFN1P4 RP11-756A22.7 MED28P7 RP11-404P21.9 RP11-343C2.7 ZNF883 RP11-402G3.5 ERLEC1P1 TEX21P
HMGB1P35 BP-2171C21.2 RP11-690I21.3 RP11-96C23.11 PFN1P6 RP11-458D21.5 AC023908.1 RSU1P3 ZNF705A NFATC3 AC213203.1 GCSHP3 HNRNPA1P62 AC243587.1 HMGN2P5 AC018804.6 KCNK4 AC010547.9 OR14A2 SNX18P26 RP11-23J9.7 FAM238A PRSS51 AC010642.2 ST3GAL1P1
RP11-100G15.12 RP11-74M13.5 AC055876.1 OR52V1P CTC-250P20.2 CCDC179 PZP2P UBE2L2 TDH UBE2Q2P11 RP11-1396O13.1 KDM8 PPP1R2P2 RPL23AP34 AL078584.1 MRPS6P2 PLGLA RP11-77K12.5 FAM25A LILRP2 PDPK1 ZNF550 RP11-295P9.13 CERS6 RAB40AL
HMGN2P27 RP11-440I14.4 RP11-192I24.1 AC073464.7 OPLAH RP11-508N22.9 UOX YTHDF3 PFN1P10 CSPG4P5 RP11-23J9.6 CELF6 RP11-727A23.8 ACR SERGEF RAB28P5 NUPR2 AGAP9 ZNF32 RP11-98L12.2 CCPG1 RP11-894J14.5 SIGLEC22P ZCCHC18 RP11-741G21.1
TK2 RP11-474N8.9 CDRT15 AC073135.8 CICP6 RP11-848G14.2 LMAN1L FOXN3 AGAP5 GS1-259H13.13 RP11-586K12.13 HCG27 TMED11P RP11-100G15.10 RP5-937E21.8 RP11-6B6.3 RNF185 NUS1P2 RP11-12A20.13 RP1-302G2.5 RP11-69H7.2 OR6E1P OR7E13P ULK4P2 AC007875.2
